Gene list: gba2
Organism: Homo sapiens
Source: Harmonizome dataset GeneRIF Biological Term Annotations
Set type: biological term
Association: gene-biological term associations from literature-supported statements describing functions of genes
Measurement: association by literature curation
glucosidase, beta (bile acid) 2. This gene encodes a microsomal beta-glucosidase that catalyzes the hydrolysis of bile acid 3-O-glucosides as endogenous compounds. Studies to determine subcellular localization of this protein in the liver indicated that the enzyme was mainly enriched in the microsomal fraction where it appeared to be confined to the endoplasmic reticulum. This putative transmembrane protein is thought to play a role in carbohydrate transport and metabolism. [provided by RefSeq, Jul 2008] (NCBI Entrez Gene Database, 57704)

Genes (5):
GBA1, TGM6, SYT14, ANO10, GBA2
